branched-chain amino acid:sodium symporter activity (GO:0015657)
Homo sapiens, miEAA, GO Annotations indirect mature

microRNAs (4):
- hsa-miR-196b-5p
- hsa-miR-23a-3p
- hsa-miR-23b-3p
- hsa-miR-26b-5p
